Organism: Bos taurus
Source: Gene Ontology annotations
Aspect: molecular function
Evidence codes: IBA biological aspect of ancestor; IEA electronic annotation; ISS sequence or structural similarity

Genes annotated directly (2):
- PNKD (PNKD metallo-beta-lactamase domain containing): enables, IBA
- PPT2 (palmitoyl-protein thioesterase 2): enables, ISS; IEA

Genes annotated directly: enables, IEA (7):
ACOT11, ACOT12, ACOT2, ACOT7, LOC512541, LOC530653, PTPRT

Further genes annotated to more specific terms (32):
A0AAA9SGT7, ABCD2, ABCD3, ABHD10, ABHD17A, ABHD17B, ABHD17C, ACAA2, ACOT13, ACOT8, ACOT9, ACSBG2, CLN5, CPT1C, DESI1, DESI2, ESD, FASN, G3MWX2, HADHA, HAGH, HAGHL, HIBCH, LOC615277, LYPLA1,
LYPLA2, LYPLAL1, MBLAC2, OLAH, PLA2G6, PPT1, THEM4

GO term: thiolester hydrolase activity
Catalysis of the reaction: RCO-SR' + H2O = RCOOH + HSR'. This reaction is the hydrolysis of a thiolester bond, an ester formed from a carboxylic acid and a thiol (i.e., RCO-SR'), such as that found in acetyl-coenzyme A.
Identifier: GO:0016790
Synonyms: thiolesterase activity
Parent terms: is a hydrolase activity, acting on ester bonds
Child terms with annotated genes: hydroxyacylglutathione hydrolase activity (3); palmitoyl-(protein) hydrolase activity (14); acyl-CoA hydrolase activity (20); fatty acyl-[ACP] hydrolase activity (2); S-formylglutathione hydrolase activity (1)
